Organism: Homo sapiens
Source: Gene Ontology annotations
Aspect: biological process
Evidence codes: IBA biological aspect of ancestor; IDA direct assay

Genes annotated directly (1):
- NUDT16 (nudix hydrolase 16): involved in, IDA PMID:15053875; IDA PMID:17567574; IDA PMID:18820299; IDA PMID:21337011; 1 more

Shown not to apply (1):
- NUDT16L1 (nudix hydrolase 16 like 1): involved in, IBA

Further genes annotated to more specific terms (2):
- EXOSC10 (exosome component 10)
- ZCCHC7 (zinc finger CCHC-type containing 7)

GO term: sno(s)RNA catabolic process
The chemical reactions and pathways resulting in the breakdown of snoRNA, small nucleolar RNA, any of a class of small RNAs that are associated with the eukaryotic nucleus as components of small nucleolar ribonucleoproteins.
Identifier: GO:0016077
Synonyms: sno(s)RNA breakdown; sno(s)RNA catabolism; sno(s)RNA degradation
Parent terms: is a RNA catabolic process; is a sno(s)RNA metabolic process
Child terms with annotated genes: nuclear polyadenylation-dependent snoRNA catabolic process (2)
